ZNF606 (Homo sapiens): relations recorded in curated interaction databases

ZNF606 interacts with APP (IntAct) [PMID 31413325, 35914814]; ARHGAP24 (BioGRID) [PMID 36168627]; CCAR2 (BioGRID) [PMID 32152128]; CDK12 (BioGRID) [PMID 22939629]; DDX39A (BioGRID) [PMID 32393512]; EPHA1 (IntAct) [PMID 31413325]; ESRRA (BioGRID) [PMID 22939629]; RBM11 (IntAct) [PMID 35914814]; THOC5 (BioGRID) [PMID 22939629]; THOC7 (BioGRID) [PMID 22939629]; UBN1 (BioGRID) [PMID 22939629].